Organism: Bos taurus
Source: Gene Ontology annotations
Aspect: biological process
Evidence codes: IDA direct assay; IEA electronic annotation; IMP mutant phenotype

Genes annotated directly (4):
- ROCK1 (Rho associated coiled-coil containing protein kinase 1): involved in, IMP (has input UniProtKB:P01317) PMID:17459944
- CLEC7A (C-type lectin domain containing 7A): involved in, IEA
- INS (insulin): involved in, IDA PMID:17459944
- PIK3C3 (phosphatidylinositol 3-kinase catalytic subunit type 3): involved in, IMP PMID:17459944

Further genes annotated to more specific terms (11):
- BSP5 (binder of sperm 5)
- BNC1 (basonuclin zinc finger protein 1)
- BSP3 (binder of sperm 3)
- ELSPBP1 (epididymal sperm binding protein 1)
- MAP3K13 (mitogen-activated protein kinase kinase kinase 13)
- BSP1 (binder of sperm 1)
- SIRT2 (sirtuin 2)
- LOC100299268 (seminal plasma protein A3)
- PTGS2 (prostaglandin-endoperoxide synthase 2)
- LOC100847317 (binder of sperm protein homolog 1)
- TMPRSS12 (transmembrane serine protease 12)

GO term: positive regulation of cell maturation
Any process that activates or increases the frequency, rate or extent of cell maturation.
Identifier: GO:1903431
Synonyms: up regulation of cell maturation; up-regulation of cell maturation; upregulation of cell maturation
Parent terms: is a positive regulation of cell development; is a regulation of cell maturation
Regulates: positively regulates cell maturation
Child terms with annotated genes: positive regulation of neuron maturation (1); positive regulation of oocyte maturation (3); positive regulation of sperm capacitation (7)
